Organism: Homo sapiens
Source: DoRothEA, low-confidence levels D and E
Confidence scale: A (highest, curated) to E (lowest, predicted from motifs or co-expression)

Confidence E, positive mode of regulation (415):
PIGQ, PTCD1, INTS15, TXNRD2, DUS1L, TMUB2, GFER, GTF2IRD2B, DRC5, GIGYF1, ZNF287, ZNF784, OBSL1, ARIH2OS, POLR3H, GID8, ZBTB48, CCDC183, CHMP6, RB1, MAU2, MRPS21, RUSF1, PEX11B, PPIL2,
SNAPC4, PHYHD1, ZNF512B, SUV39H1, DVL2, IGFALS, SEC16A, CCT6B, ERMARD, MDC1, RAD23B, FGFBP3, TSC2, BRD9, PYCR3, CTNNBIP1, MED25, MTHFSD, SUPT6H, MC1R, DPF2, ZNF653, CFAP410, DDX19B, EIF4G2,
SLC48A1, FBRS, TRAPPC6A, ICA1L, ZNF335, DMAP1, SLC25A38, ZNF439, FBXL12, SERP1, UGDH, NAGPA, MCM5, ZNF747, SPHK2, DHX30, SWSAP1, ZC3H4, ZNF606, GPANK1, ATG2A, SYCE2, PI4KB, GTF2F1, YTHDF1,
SLC16A11, VMA22, IKBKG, SARM1, HSP90B1, PRPF31, SDCBP, MIF4GD, REM2, ZNF580, BRD3OS, ZNF599, CNIH1, PHKG2, VMAC, ZDHHC1, CXXC1, MBD6, ZNF865, IFT122, DRC4, KLHL22, U2AF1L4, GMEB2, LMF1,
NSUN5, SLC27A5, PHF7, SIRT7, NT5C, TTC32, MLLT1, WDR35, IFT140, NDUFA11, PRR22, DNAJA1, H1-7, REXO1, ZBTB45, TNPO2, LIN37, TRMT2A, BOLA1, PEX39, PLXNB1, H1-10, DNAJB12, NMRAL1, DDX51,
TPGS1, TMEM198, C1orf159, INCA1, TUT1, GATD1, E4F1, RNF25, CLTCL1, MED29, SLC66A1, ZNF324B, PPP6R2, TRIM62, ZFP41, HYAL1, GET4, XPC, PQBP1, SIVA1, KIF22, ENDOV, TIGD5, TECTA, KMT2B,
PMF1, RALA, ACBD6, CRTC1, XAB2, RFK, SLC2A8, BRMS1, TRPT1, OTUD5, ZNF33A, DGCR2, MASP2, UCK1, NOL9, WDR81, GTF3C2, ZFTRAF1, OXLD1, ARFGAP2, CISD2, ZNF263, TOM1L2, VPS11, SPSB3,
WDR24, FHIP1B, DCAF15, NUDCD3, COQ8B, ZNF773, ACTR1B, TTC9B, PATZ1, OSTF1, PHF12, ZNF3, PEX11G, SLC9A8, EXOSC10, GPATCH3, MIMS1, ZNF517, ARL5A, RALB, CMTR1, FRS3, UNC5CL, CENATAC, ZNF554,
ZNF324, INHA, NEURL4, ZNF500, TSNARE1, WDR45, WHR1, DHRS12, AP5Z1, HSPD1, SPPL2B, MTA1, DALRD3, DDA1, ULK1, CBX7, GTF2IRD2, TEX264, WBP2, CCDC57, PIP4P1, OSBPL5, PDE6B, ZNF652, OGFOD3,
HIRA, TOE1, PICK1, DIPK1B, SETD1B, TREX2, GORASP1, IQCE, CTDP1, YJU2B, CDK9, SYCE1L, SERPINH1, LY6G5B, PMM1, UBXN11, ZNF777, MTG2, IDH3B, APH1A, SNX3, P4HTM, IQCN, MCRS1, DHX38,
VPS33B, ZFYVE27, SLC8B1, VPS4A, VPS39, NUP214, PRSS27, TMEM222, P4HA1, GPS1, WDR90, BBS5, TUBGCP2, USP20, UBE2D3, ENKD1, PCIF1, COQ4, STK16, ZNF282, LDB1, NPEPL1, BET1L, TRMO, MOGS,
TJAP1, ZNF837, AAMP, RAB40C, HSPH1, CCDC188, CORO6, SF3A2, BAP1, ZNF687, MTPN, POLD4, CRIPAK, FPGS, ANAPC2, MAP6D1, ZNF444, DEAF1, CIRBP, KAT8, PLPBP, SKOR1, MAP2K7, ZXDC, EXOC3,
SUPT5H, NAGLU, HSP90AA1, LEPROTL1, JMJD4, QRICH1, OSCP1, MTMR14, LYRM9, SCAMP4, RAD54L2, RANBP3, POLE, RNF31, THAP7, TKFC, WDR91, CD2BP2, SIRT3, BTBD2, MAN1B1, INPP5K, ZCWPW1, MEPCE, TBP,
TMEM129, RHBDD2, TAB1, PRKRIP1, GLI4, IP6K1, TMEM161A, ERICH6, RAB6A, COMMD4, ATF6B, SETD1A, CAPS, GRM2, CA14, STK11IP, ZER1, TRAPPC2L, URGCP, TRIM39, MXD4, ZNF362, APC2, RBM10, ANKRD54,
LRRC47, FBXW4, CCAR2, ASMTL, SURF1, SPG7, TTC34, ZNF7, ZNF629, TSPYL2, ACTR3, TTC12, SDHAF2, COQ8A, CCDC106, UBXN1, BRAT1, APOM, ZMPSTE24, ZSCAN25, KAT5, CDNF, TAF6L, SCAP, NUMA1,
SLC35H1, KDM4B, LRRC14, PRPF6, NAT14, RHBDD3, CTDSP1, GLB1L2, TCTN2, SZT2, L3MBTL2, UNKL, WDR19, ESS2, PEX16, IK, FAM234A, KATNIP, USP19, COG1, UBOX5, FCSK, EOLA1, FAM53A, TCF25,
CLBA1, ZNF740, AP4M1, DUS3L, CACTIN, VPS51, PGAP3, SAP30BP, EPRS1, PIAS3, FBRSL1, ASB13, RHOT2, GPN2, GNA11

Transcription factor: ZNF446 (zinc finger protein 446)
